Organism: Homo sapiens
Source: Enrichr library DepMap WG CRISPR Screens Broad CellLines 2019
Set type: genes whose CRISPR knockout reduces the fitness of a cancer cell line
Resource: https://depmap.org/

Genes (332):
ABCB10, ABI1, ACOT12, ACOX1, ACSL3, ACTG1, ACTR3, ADNP, ADSS2, AFDN, ANKS6, ARHGAP29, ARHGAP9, ARHGEF7, ARID3A, ARMC6, ARPC2, ASPM, ATMIN, ATP1B3, ATP2B1, ATP5F1A, ATP5MC1, ATP5MG, ATP5PB,
ATXN10, BECN1, BORCS7, BPTF, BRAP, BRAT1, BRD8, BRIP1, BTAF1, C16orf86, CAMLG, CAND1, CBFB, CCDC144A, CCDC144NL, CCDC43, CCNC, CCP110, CDH1, CDK4, CEBPB, CENPL, CEP152, CEP68, CEP97,
CHLSN, CHRND, CHTF18, CHTOP, CIT, CMIP, CNOT10, COA6, COIL, COX10, COX11, COX19, COX4I1, CREB1, CREBBP, CRIPT, CSDE1, CTDSP2, CTNNA1, CTNNB1, CTNND1, CYB5B, CYFIP1, CYP4F11, DDN,
DDX19B, DDX39B, DHFR2, DHRS7B, DMRTA2, DNAJA1, DNAJC30, DNMT1, DOCK5, EFR3A, EGFR, EHBP1L1, EIF2AK4, EIF4EBP1, EIPR1, ELOVL1, EMC2, EMC6, EPC2, ERCC1, ERCC4, ESPN, EXOC2, FANCD2, FANCF,
FANCI, FCHO2, FLII, FOSL1, FOXL2, FOXM1, GDI2, GFPT1, GGNBP2, GNPNAT1, GOLGA6L10, GOLGA6L6, GOLGA8N, GOLGA8R, GPAT2, GPHRA, GPR61, GPRIN2, GTF2H2, H2BC15, H2BC3, HNRNPF, HSBP1, HSD17B4, HTT,
IDH3A, IFNLR1, IHO1, ILK, INS, IPO5, IRS2, ITGA3, ITGB1, JHY, KAT7, KCNG1, KEAP1, KIAA1143, KIF20A, KIF20B, KLF16, KLF7, KMT2D, KRAS, KRTAP10-1, KRTAP10-11, KRTAP10-9, KRTAP19-3, KRTAP21-1,
KRTAP9-2, KXD1, LIMS1, LIN52, LIN54, LRRC15, LSM10, LTB4R2, LTBP3, MAEA, MAIP1, MARK2, MEAF6, MEMO1, MEX3A, MGAT1, MIDN, MINDY2, MOGS, MRPL22, MRPL23, MRPS2, MT2A, MTRNR2L1, MYB,
NAGLU, NCOA4, NDUFA10, NDUFA9, NDUFAF4, NDUFAF7, NDUFB2, NDUFB3, NDUFB7, NDUFB9, NDUFC2, NDUFS1, NDUFS7, NDUFS8, NISCH, NMNAT1, NPM3, NSD1, NSMCE4A, NXT1, OGDH, OR1E2, OR2A1, OR4N2, OR6C6,
OR7G2, OVCA2, PABIR1, PAK2, PARD6B, PAXIP1, PCM1, PCNX3, PEX1, PEX14, PEX26, PEX5, PEX6, PFDN4, PI4KB, PIGH, PIK3CA, PIK3R2, PIP5K1A, PLEKHN1, PLGLB2, PMM2, POC1A, POLE3, POLQ,
POTEI, PPME1, PPP6R3, PRAMEF17, PRAMEF5, PRKCZ, PRR22, PRSS50, PSAT1, PSG8, PSPH, PTMA, PTTG1, PYURF, RAB10, RAB11A, RAB18, RAB35, RAP2A, RBM12, RBM15, RBM33, RELA, RFC1, RFFL,
RFK, RFWD3, RHEB, RMND5A, RNASEH2A, RNF103, RNF123, RRAGA, RSAD1, SCAF4, SDHAF1, SEC23B, SET, SGPP1, SHLD1, SLC1A5, SLC35A1, SLC4A5, SMARCA5, SMG8, SOX15, SP1, SPDYE1, SPICE1, SPINT1,
SPINT2, SPPL3, SPRING1, SPTSSA, SREBF1, STAMBP, TADA1, TADA2B, TAF1A, TAF6L, TBC1D28, TBL1XR1, TDP2, TEAD1, TFPT, TIPARP, TMEM127, TMEM97, TMT1A, TOX4, TRAF2, TRIM37, TRIM49C, TSC1, TSC2,
TSC22D2, TUBA3D, TVP23C, TXNDC17, UBE2G2, UBE2T, UBE2Z, UBIAD1, UCHL5, UGP2, UGT1A7, USH1G, USP19, UXS1, VPS16, VPS36, VPS37B, VPS52, VPS54, WASF2, WASHC2C, WDR48, WWTR1, XXYLT1, YTHDF2,
ZC3H11A, ZFP36L1, ZNF133, ZNF24, ZNF33B, ZNF511, ZSWIM7

Gene list: MCAS
